regulation of protein glycosylation (GO:0060049)
Mus musculus, miEAA, GO Annotations indirect mature

microRNAs (6):
mmu-miR-149-5p mmu-miR-1896 mmu-miR-3064-5p mmu-miR-3085-3p mmu-miR-3087-3p mmu-miR-3470a
